Phenotype: developmental vascular plexus
Species: Danio rerio
Database: ZFIN single-gene phenotypes, by affected structure or process
Description: Transient plexus formed by vasculogenesis that results in the formation of an intermediate network of similar sized vessels with polygonal-shaped avascular spaces.  As the vasculature matures it is remodeled into a hierarchical vascular tree.
Identifier: ZFA:0005932
Parent terms: is a vascular plexus
Child terms with annotated genes: caudal vein plexus (92)
Aspect: zebrafish anatomy

Genes whose perturbation gives this phenotype (1):
- ccm2 (CCM2 scaffold protein): (endothelial cell spatial pattern) ig11Tg; is5Tg + CRISPR1-ccm2 + CRISPR2-ccm2 + CRISPR3-ccm2 + CRISPR4-ccm2 ZDB-PUB-210521-4; (endothelial cell increased amount) ig11Tg; is5Tg + CRISPR1-ccm2 + CRISPR2-ccm2 + CRISPR3-ccm2 + CRISPR4-ccm2 ZDB-PUB-210521-4

Further genes annotated to more specific terms (91):
- ackr3b (atypical chemokine receptor 3b)
- acta2 (actin alpha 2, smooth muscle)
- acvr1l (activin A receptor, type 1 like)
- ada2b (adenosine deaminase 2b)
- adamts18 (ADAM metallopeptidase with thrombospondin type 1 motif, 18)
- adtrp1 (androgen dependent TFPI regulating protein 1)
- aggf1 (angiogenic factor with G-patch and FHA domains 1)
- arhgef9b (Cdc42 guanine nucleotide exchange factor 9b)
- bay
- bcar1 (BCAR1 scaffold protein, Cas family member)
- birc5a (baculoviral IAP repeat containing 5a)
- birc5b (baculoviral IAP repeat containing 5b)
- bmper (BMP binding endothelial regulator)
- bmpr2a (bone morphogenetic protein receptor type 2a)
- bmpr2b (bone morphogenetic protein receptor type 2b)
- cald1b (caldesmon 1b)
- camsap2b (calmodulin regulated spectrin associated protein family member 2b)
- cdc42 (cell division cycle 42)
- cep41 (centrosomal protein 41)
- cltca (clathrin, heavy chain a (Hc))
- cpn1 (carboxypeptidase N subunit 1)
- crip2 (cysteine rich protein 2)
- ctb
- cxxc5a (CXXC finger protein 5a)
- dab2 (DAB adaptor protein 2)
- drosha (drosha ribonuclease III)
- ephb4a (eph receptor B4a)
- ephx2 (epoxide hydrolase 2, cytoplasmic)
- etsrp (ETS1-related protein)
- f3a (coagulation factor III, tissue factor a)
- fars2 (phenylalanyl-tRNA synthetase 2, mitochondrial)
- fbn3 (fibrillin 3)
- fmnl3 (formin like 3)
- ftr82 (finTRIM family, member 82)
- gata4 (GATA binding protein 4)
- gdf2 (growth differentiation factor 2)
- gtpbp1l (GTP binding protein 1, like)
- hapln1b (hyaluronan and proteoglycan link protein 1b)
- has2 (hyaluronan synthase 2)
- hey2 (hes related family bHLH transcription factor with YRPW motif 2)
- hoxd4a (homeobox D4a)
- hs6st2 (heparan sulfate 6-O-sulfotransferase 2)
- hspa12b (heat shock protein family A (Hsp70) member 12B)
- int
- itga2b (integrin subunit alpha 2b)
- itgav (integrin subunit alpha V)
- klf2a (KLF transcription factor 2a)
- klf6a (KLF transcription factor 6a)
- krit1 (KRIT1 ankyrin repeat containing)
- lrp1aa (low density lipoprotein receptor-related protein 1Aa)
- lrp1ab (low density lipoprotein receptor-related protein 1Ab)
- mtmr8 (myotubularin related protein 8)
- mvda (mevalonate (diphospho) decarboxylase a)
- naca (nascent polypeptide associated complex subunit alpha)
- ndst1b (N-deacetylase/N-sulfotransferase (heparan glucosaminyl) 1b)
- nos2b (nitric oxide synthase 2b, inducible)
- nostrin (nitric oxide synthase trafficking)
- npas4l (neuronal PAS domain protein 4 like)
- npnta (nephronectin a)
- nr2f1a (nuclear receptor subfamily 2, group F, member 1a)
- nr2f2 (nuclear receptor subfamily 2, group F, member 2)
- nrxn1a (neurexin 1a)
- osr1 (odd-skipped related transcription factor 1)
- pank2 (pantothenate kinase 2)
- pdcd2 (programmed cell death 2)
- ptprb (protein tyrosine phosphatase receptor type b)
- rasa1a (RAS p21 protein activator (GTPase activating protein) 1a)
- reg6
- s1pr1 (sphingosine-1-phosphate receptor 1)
- sdcbp2 (syndecan binding protein (syntenin) 2)
- sel1l (SEL1L adaptor subunit of SYVN1 ubiquitin ligase)
- slc2a10 (solute carrier family 2 member 10)
- slc39a5 (solute carrier family 39 member 5)
- slv
- smad5 (SMAD family member 5)
- smad9 (SMAD family member 9)
- smarca5 (SNF2 related chromatin remodeling ATPase 5)
- smyd3 (SET and MYND domain containing 3)
- sox11b (SRY-box transcription factor 11b)
- stk25b (serine/threonine kinase 25b)
- sulf1 (sulfatase 1)
- tagln2 (transgelin 2)
- tal1 (T-cell acute lymphocytic leukemia 1)
- tert (telomerase reverse transcriptase)
- tgfbr2b (transforming growth factor beta receptor 2b)
- tgfbr3 (transforming growth factor, beta receptor III)
- tie1 (tyrosine kinase with immunoglobulin-like and EGF-like domains 1)
- tnnt2a (troponin T type 2a (cardiac))
- twsg1b (twisted gastrulation BMP signaling modulator 1b)
- utp15 (UTP15 small subunit processome component)
- vegfaa (vascular endothelial growth factor Aa)
